G2/M DNA damage checkpoint
Homo sapiens, Harmonizome dataset Reactome Pathways 2024

Link: https://reactome.org/PathwayBrowser/#/R-HSA-69473
Set type: pathway
Association: protein-pathway associations from curated pathways
Measurement: association by literature curation

Genes (77):
RAD50, ABRAXAS1, H2BC9, RAD17, CHEK2, TOP3A, RFC4, MDC1, CCNB1, BABAM2, HUS1, HERC2, H2BC26, ATRIP, RBBP8, RFC3, DNA2, H2BC13, RMI1, NSD2, RHNO1, WEE1, YWHAH, RFC5, YWHAB,
H2BC1, NBN, H2BC14, UBE2V2, H2BC17, BARD1, H4C1, RAD9B, MRE11, RNF168, RFC2, H2AX, RPA3, RAD1, RPA1, H2BC4, YWHAQ, TP53BP1, CDC25C, KAT5, CHEK1, BABAM1, H2BC21, BRCA1, TOPBP1,
BRIP1, RMI2, CDK1, YWHAZ, ATM, H2BC15, H2BC3, TP53, PIAS4, RNF8, H3-4, RPA2, RAD9A, YWHAE, H2BC5, EXO1, SFN, ATR, BRCC3, H2BC12L, YWHAG, H2BC11, H2BC12, UBE2N, BLM,
WRN, UIMC1
